# WAY-628671

Organism: Homo sapiens
Source: Probes & Drugs

Targets (10):
- KDM4E (lysine demethylase 4E): biochemical pActivity 4.6
- NPSR1 (neuropeptide S receptor 1): biochemical pActivity 5.1
- GLA (galactosidase alpha): biochemical pActivity 4.4
- AMPC: biochemical pActivity 5.3
- ALDH1A1 (aldehyde dehydrogenase 1 family member A1): biochemical pActivity 4.6
- CYP2C19 (cytochrome P450 family 2 subfamily C member 19): biochemical pActivity 4.9
- CYP2C9 (cytochrome P450 family 2 subfamily C member 9): biochemical pActivity 4.8
- HPGD (15-hydroxyprostaglandin dehydrogenase): biochemical pActivity 4.5
- CYP1A2 (cytochrome P450 family 1 subfamily A member 2): biochemical pActivity 5.4
- FFP: biochemical pActivity 4.7
